Disease: nuclear type mitochondrial complex I deficiency 15
Species: Rattus norvegicus
Database: Rat Genome Database disease ontology annotations
Description: A nuclear type mitochondrial complex I deficiency that has material basis in homozygous or compound heterozygous mutation in the NDUFAF4 gene on chromosome 6q16.1.
Identifier: DOID:0112077
Synonyms: MC1DN15; NDUFAF4-related condition
Parent terms: is a autosomal recessive disease; is a nuclear type mitochondrial complex I deficiency
Evidence codes: ISO sequence orthology

Genes annotated directly (1):
- Ndufaf4 (NADH:ubiquinone oxidoreductase complex assembly factor 4): ISO from OMIM; ISO from ClinVar PMID:25741868
